Gene set: Myeloid cells in Placenta
Species: Homo sapiens
Database: Enrichr library Descartes Cell Types and Tissue 2021
Set type: marker genes of a cell type
Resource: https://descartes.brotmanbaty.org/bbi/human-gene-expression-during-development/

Genes (159):
HLA-DMA, ANKRD22, ZC3H10, LRRC39, KCNE1, LILRB2, FOLR2, LYZ, ADGRE2, KCNJ10, CCL2, MRC1, TFEC, LAMP3, CD163L1, OSCAR, IGSF21, ARL11, CD163, FCGBP, IGSF6, HK3, GGTA1P, CXCL9, MILR1,
CYP2S1, RUBCNL, STAB1, C1orf162, OTOA, SIGLEC9, MS4A7, ARHGAP22, PLPP4, HLA-DPB1, TMEM273, CLEC7A, EGR2, CTSZ, PRAM1, PLTP, CD28, CCL13, CD83, MPEG1, CPVL, HLA-DRB5, LILRA6, RYR1, RASGRP4,
GPR141, HLA-DPA1, TLR7, THEMIS2, ICAM1, FGD2, CLEC9A, LTA4H, FCGR1A, TPRG1, SPP1, TLDC2, HLA-DRB6, CYBB, CHIT1, HCK, EREG, KCNJ5, TOR4A, HPGDS, PPM1M, SLAMF8, PLA2G2D, CXCL11, MAFB,
FAM20C, RNASE6, RASSF4, NLRC4, MMP9, CIITA, C1QB, Y RNA, TIPE2, MNDA, CCDC26, SUCNR1, ADAMDEC1, CALHM6, CD74, ST18, HLA-DOA, FCGR3A, TYROBP, PADI2, LILRB4, TLR2, GPR12, MS4A6A, LAIR1,
P2RX7, HMGN2P5, SLC37A2, SCRT2, ZEB2-AS1, ADAP2, SCIMP, LRRC25, ACP5, FPR3, HS3ST2, NAIP, CD14, C5AR2, SLC7A7, S100A8, MARCO, NLRP3, RSPH10B, GNA15, LY86, KCNAB1, PDCL3, SIRPB2, NFAM1,
LMNTD1, CXCL16, MARCHF1, LGALS2, SLC38A6, VSIG4, RBPJ, HLA-DRA, HLA-DQA1, CD86, CHI3L1, C1QA, SIGLEC10, SDS, LGMN, LST1, TLR6, LACC1, C1QC, LINC00970, RAB39A, BCL2A1, MRPL2, C5AR1, HLA-DRB1,
BFSP2, SIGLEC1, CXCL10, C3AR1, IL4I1, HLA-DQB1, SLC11A1, CD5L, FGL2
